GO term: negative regulation of cell division
Species: Sus scrofa
Database: Gene Ontology annotations
Description: Any process that stops, prevents, or reduces the frequency, rate or extent of cell division.
Identifier: GO:0051782
Synonyms: down regulation of cell division; down-regulation of cell division; downregulation of cell division
Parent terms: is a negative regulation of cellular process; is a regulation of cell division
Regulates: negatively regulates cell division
Child terms with annotated genes: negative regulation of cytokinesis (5)
Aspect: biological process
Evidence codes: IEA electronic annotation; ISS sequence or structural similarity

Genes annotated directly (5):
- BLM (BLM RecQ like helicase): involved in, IEA
- GPR15LG (G protein-coupled receptor 15 ligand): involved in, IEA
- MYC (MYC proto-oncogene, bHLH transcription factor): involved in, IEA; ISS
- SUSD2 (sushi domain containing 2): involved in, IEA
- TXNIP (thioredoxin interacting protein): involved in, ISS; IEA

Further genes annotated to more specific terms (5):
- AURKB (aurora kinase B)
- VPS4A (vacuolar protein sorting 4 homolog A)
- E2F8 (E2F transcription factor 8)
- E2F7 (E2F transcription factor 7)
- ZFYVE19 (zinc finger FYVE-type containing 19)
